Organism: Homo sapiens
Source: MSigDB 2026.2.Hs, Human Phenotype Ontology

Members (629):
ARPC1B, COMT, PSMB8, MECP2, NCF2, ARVCF, WIPF1, BLK, ERCC3, TGFBR2, ELF4, ARMC5, UNC13D, TEK, OSMR, HSD3B7, BLNK, PSMB9, RNU4ATAC, KARS1, PIK3CA, ADAMTS3, NSMCE3, CFI, WNT4,
RNASEH2B, B4GALT1, CCR1, IRAK1, USP48, PRKACA, NBEA, CASP8, IARS2, JAK1, ARPC5, IL1R1, POU2AF1, IFNG, SBDS, SLCO1B1, PTBP1, IL7R, RORC, ROS1, KRT5, UNC45A, GATA3, PTPN6, TBCK,
NFKB2, TMC6, GJC2, MTHFD1, KIAA0319L, ZNF750, IL12B, GJA1, NCF1, FCGR2A, STAT1, ABCA12, DCDC2, IKBKG, CD3E, ABCB4, ERCC5, POLD3, PSENEN, NIPAL4, IL23R, SPIB, KLRC4, CDSN, ZNFX1,
IFNGR1, SLC6A19, SOX5, HLA-DQA1, GJB2, RFX5, POGLUT1, RFXAP, IKBKB, EXTL3, FOXP1, JAK3, DDX41, C1QB, LGI3, BRCA1, SLF2, ACADVL, SPP1, SMG8, FAT4, JMJD1C, MAN2B2, FERMT1, SMARCA2,
IL6R, SLC39A7, PPOX, UBAC2, HPGD, LIG4, IL10RB, LAMB3, MIF, NUP107, KANSL1, CYBB, COPZ1, LIG1, LPIN2, FOCAD, ZAP70, EDAR, MEIS2, IFIH1, TCIRG1, AP3B1, MBL2, MSMO1, RBCK1,
EPAS1, SRSF2, FCGR3B, SUOX, UBE2A, CARD11, PEPD, USP8, TOP3A, G6PC3, NECTIN1, SLCO2A1, TCF4, GTF2H5, LIPN, RBP4, KNSTRN, RTTN, PGM3, CTSC, CHD7, NUDCD3, CARD9, LRP6, MSN,
FDPS, LEF1, RUNX1, EPHB4, SAMHD1, EPB42, MBTPS2, KRT10, MPEG1, COL6A1, ALOX12B, LAMC2, DPP9, ANK1, MEFV, ACP5, TRAF6, KRT1, SASH3, RNU12, IL10, GGT1, UBE2L3, RNU6ATAC, BLOC1S6,
GNAS, RMRP, RNU7-1, PTPN3, NLRP3, SPINK5, PLD4, FLT4, STAT3, C4B, ATR, DHRS3, GTF2E2, PSMD12, CTNNB1, CDH23, RBM8A, HLCS, CLPB, SIN3A, SCN11A, SRCAP, POLR3A, HLA-DRA, LZTR1,
PKP1, EDA, GJB4, DOCK2, PIK3R1, TRPM4, FLG, ERCC2, TREX1, TMC8, MAP3K14, KDF1, CARD14, SPTB, SLC27A4, MORC2, MNX1, ADAM17, CLTRN, PCCA, TGM5, ITGA6, SLC17A9, HYOU1, MIA3,
IL7, IL6, GPR35, SMARCC2, CIITA, LAMA3, TNPO3, HLA-C, IVNS1ABP, PCCB, ECM1, FAS, LIPA, DHRSX, MVD, PDCD1, ALK, RREB1, MPDU1, NFKBIA, TARS1, CERS3, LYN, GINS1, MVK,
STAT5B, BCL11B, PPP1R13L, SLC39A4, LBR, ASXL1, TBX1, CTSB, RNASEH2C, TOP2B, DBR1, SEC24C, ETS1, DSG1, MAP2K2, BRAF, IRF4, EBP, AR, CD3G, SEMA7A, AK2, SLCO1B3, MSL2, OSBPL2,
PSMB10, CHST14, HIRA, MST1, ATP2A2, FLG2, ITPR3, IL12A, TRAF3, GP1BB, SDHA, ALOXE3, LRBA, CFTR, NCSTN, ZEB2, MRTFA, UROD, IL17RA, HLA-DPA1, TP53, PGM2L1, AIRE, EGFR, SPTA1,
SLC29A3, XPNPEP2, PNPLA1, CYBA, NAXD, PSEN1, MYO5B, RNF113A, IGHG1, BANK1, LDHA, AGA, TGFBR1, HLA-DPB1, LCK, NLRP12, TJP2, BRCA2, NSUN2, JAZF1, IGKC, XIAP, RAF1, STAT6, SEMA4D,
FOXN1, DNASE1, IL17RC, PLCG2, LRP1, CYP11B1, GNB2, AIP, BLM, CLDN1, FERMT3, MPL, KRT6B, SPI1, DOLK, SIK3, TNFSF15, PDGFRA, TET2, MAX, DNASE1L3, KDM1A, SDHC, FAM111B, DSP,
ST14, CACNA1G, PRTN3, CD3D, CD40LG, USB1, ADA2, TFRC, CCDC47, PAPSS2, FH, CASP10, FCGR2B, DNAJC21, FGA, PORCN, NOD2, TP63, LRRC8A, DOCK11, CD79B, PIGA, STAT4, HDAC4, IL10RA,
LSM11, UBA1, ITGAV, CYBC1, ABCB11, IL12A-AS1, DONSON, GPR101, LCP2, MYD88, IL36RN, IRF1, MMEL1, AQP5, MED12, CIB1, ADA, IPO8, TRPV3, CR2, HR, ERCC4, CORO1A, GNA11, MPLKIP,
TOM1, ESR1, IKZF2, KDM6B, EPOR, TNFSF4, RAG1, CIC, NFKB1, DRG1, PXK, PNPLA2, DSE, MBTPS1, PI4KA, PTPN22, CD28, PTCRA, TCF3, GJB3, KDSR, IL31RA, SULT2B1, ELOVL4, ASL,
NFE2L2, ARHGEF2, MLX, H3-3B, SMAD3, USP53, CBL, IL6ST, AUTS2, NAA10, GFI1, AP1B1, CBS, PRF1, DHCR7, TAF1, IL17F, IRF2BP2, SDHB, THPO, MCCC2, RFXANK, IRAK4, SCNN1A, HSPA9,
POMP, COX4I2, PPP2R5C, POLE, CDK10, ITGB4, PIK3CG, OTULIN, PSTPIP1, BTNL2, CD79A, SREBF1, CASR, PRMT7, TNIP1, POFUT1, NLRC4, HLA-B, EDARADD, HLA-DQB1, UFD1, NCF4, WDR1, KLK11, SCNN1B,
ERAP1, DNASE2, RNASEH2A, LRRC7, CAST, STX3, KIT, NR1H4, CST3, SH3PXD2B, PTPRC, ADAR, CSTA, TGFB3, LEMD3, C4A, FECH, TRAF3IP2, DIP2B, ALDH3A2, ITGB2, CLEC7A, RAG2, SRD5A3, CTLA4,
EFL1, CST6, DOCK8, RRAS2, TNFAIP3, ASPRV1, WAS, HLA-DRB1, TRAC, C1QC, LACC1, SAT1, KRT17, PKHD1, CCBE1, PSMB4, MALT1, PLEC, FOXC2, ITGAM, LYST, SYK, CYP4F22, LHCGR, TNFRSF1B,
NR3C1, ATXN7L3, RELB, NEK9, KIF11, EPG5, LSS, SEC61A1, ZFYVE19, MAP2K1, TGFB2, SLC4A1, RIPK1, WDR83OS, ELANE, IL2RA, UROS, ATP7B, IGLL1, AMOTL1, TLR7, SCNN1G, SCN9A, PIK3CD, ABCC9,
CAMK2B, KRT14, IKZF3, CD247, DCLRE1C, STING1, ATRX, SMAD2, TBK1, FLI1, PMVK, IGHG2, ATP8B1, NCKAP1L, BCKDK, TLR4, KRT74, GATA1, SMARCAD1, C5, AP1S3, IRF5, LRRC32, TGM1, SHOC2,
IL2RG, SRP19, SLC30A2, ZNF341, TGFB1, TPR, RNF31, KIF12, STK4, LMBRD1, NAE1, AARS1, PRDM12, GPNMB, STX11, ARID2, IGHM, RAC1, H6PD, KRAS, DSG4, SDR9C7, MMP1, JAK2, SCN10A,
TLR8, PERP, PAH, BTK, IL1RN, TTC7A, CARS1, FOXP3, STXBP2, NRAS, XYLT1, RIT1, BTD, TKT, CARMIL2, IL12RB1, TNFRSF1A, GSN, DOT1L, SP110, RFX7, SLURP1, MYSM1, SLC19A1, GJB6,
COL7A1, VIPAS39, VPS33B, FGFR2

Gene set: HP_ABNORMAL_SKIN_PHYSIOLOGY
Abnormal skin physiology. Any abnormality of the physiological function of the skin. [https://orcid.org/0000-0002-0736-9199]
Exact source: HP:0011122
